Disease: Progression of prostate cancer
Species: Homo sapiens
Database: DisGeNET, all sources
UMLS: C1739135
Class: Neoplastic Process

Score 0.1 to 0.3 (5):
KLK3, AR, IL6, PTEN, TP53

Score below 0.1, mostly text-mined (393):
BCL2, ERG, EZH2, PIK3CA, PIK3CB, PIK3CD, PIK3CG, PTGS2, AKT1, EGFR, PLAG1, PROS1, VDR, NPEPPS, PSAT1, DPT, FGF2, FOLH1, CXCL8, TMPRSS2, TNF, VEGFA, TNFRSF25, ZBED1, TRAM1,
CD44, ERBB2, PTK2B, ROS1, CXCL12, VIM, CCND1, BGLAP, BMP7, KLF5, RUNX2, CDH1, CDKN2A, CYP17A1, EGR1, EIF4E, EPO, EPOR, ESR1, ESR2, FGFR1, FGFR2, FGFR4, FOXM1, FOXO3,
GLI1, GPX1, CXCL1, GSTP1, HSPB1, HSPB2, ID1, IGF1, IGF1R, IL4, LEP, LGALS3, MCAM, MT-CO2, PRKD1, PTHLH, PTPN1, SKP2, SPINK1, STAT3, TGFB1I1, TWIST1, WNT11, HSPB3, ADIPOQ,
GDF15, TNK2, KDM1A, RMC1, MEG3, PDGFD, AFAP1-AS1, MIR182, MIR34A, MIR375, SCHLAP1, MTCO2P12, ABCA4, ACP3, ACTB, AGER, JAG1, ANGPT1, ANXA2, BIRC2, AQP5, STS, ATM, BCAT1, DST,
BRCA1, BRCA2, C1QBP, DDR1, CASP3, CASP8, CASP9, CAV1, RUNX1, CD8A, CDC20, CDH3, CDK5, CDKN1A, CFL1, CHD1, CHGA, CNN2, CNTN1, COMP, CST3, CST6, CTNND2, CYP1A1, CYP11A1,
CYP19A1, DAG1, DLX1, E2F5, LPAR1, EDN1, EGF, EGR3, ELF3, EP300, EPHA1, EPHA3, ETS1, ETV1, F2R, FABP4, FABP5, FGF9, FOXO1, MTOR, GABPA, GBX2, NR6A1, GDF2, GDF9,
GHRHR, GNAS, GPX3, GRN, GSK3B, HDGF, HGF, HMOX1, FOXA1, FOXA2, HOXA13, HOXC8, HPGD, HSD11B2, HSPD1, IFNA2, IFNG, IGFBP1, IL1A, IL1B, IL2, IL10, ILK, IDO1, ING2,
CD82, LCN2, LCP1, LDHB, LGALS8, LMO2, LPP, SMAD3, MAOA, MDM2, MIF, MMP1, MMP9, MRC1, MSMB, MUC6, TRIM37, MXI1, MYC, GADD45B, MYO6, NFE2L2, NME1, NNMT, NOTCH1,
NPM1, YBX1, NTRK1, NR4A2, TNFRSF11B, OSM, PEBP1, PCSK6, PCNA, ABCB1, PIM1, PIK3R1, PLAU, PLG, MAPK3, PSAP, PTCH1, PTPRR, PVT1, RAC3, RAP1GDS1, RARRES1, RPS6KB1, S100A4, CCL18,
SLC2A1, SNRNP70, SOD3, SOX2, SOX5, SPP1, SRD5A2, SREBF1, SRF, STAT5A, STAT5B, AURKA, ELOC, ZEB1, TEP1, TFAP2A, TFF3, TGFB1, TGFBR1, TGFBR2, TGM2, TM7SF2, TTK, TYRP1, UBA7,
KDM6A, VIP, NSD2, WNT5A, ZFX, ZNF185, PXDN, CXCR4, DEK, PSCA, NCOA4, FOSL1, HMGA2, NCOA3, SPOP, TNFSF10, TNFRSF10A, INPP4B, SOCS2, CFLAR, KAT2B, APLN, CCNA1, F2RL3, GPRC5A,
CLDN8, REPS2, AURKB, LONP1, ABCG2, PTGES, CLOCK, KLK4, MICAL2, SLC25A15, IRF9, VAV3, OLFM4, HEXIM1, POSTN, CTCF, GIPC1, NEU3, PADI2, FOXJ3, ELL2, PEG10, KDM6B, TBC1D9, BRD4,
SUN2, ARIH1, WWTR1, TSPAN13, SGSM3, PYCARD, PARVB, SENP1, SERTAD1, NRBP1, BICRA, NDUFA13, HSPA14, MED15, NLK, PTOV1, TRIM44, TRPM4, TUG1, SLC39A9, PRR11, SEMA6A, WDR48, RXFP1, PCGEM1,
LRRC4, PDF, TRPM8, HMGN5, NANOG, FUZ, COL18A1, MS4A8, BCO2, IL17RC, HAVCR2, COX14, RHPN2, CNTNAP4, TGIF2LX, WDR20, PHF21B, PRAP1, ANKRD22, OSCP1, C1orf52, PDIK1L, TMPRSS6, TMEM64, USP12,
SKA1, SDK1, FOXK1, MIR103A2, MIR137, MIR143, MIR146A, MIR15A, MIR185, MIR193A, MIR195, MIR203A, MIR224, MIR29A, MIR30C1, MIR31, MIR93, LOC440040, MIR340, MIR373, MIR423, MIR425, DUXAP10, MIR490, MIR492,
MIR501, MIR455, NAP1L6P, MIR605, CD24, HEY, HOTTIP, LUCAT1, VIM-AS1, MIR4534, PCAT1, RBMS3-AS3, FALEC, PRNCR1, FOXC2-AS1, POTEF-AS1, LINP1, H3P10
